Organism: Rattus norvegicus
Source: Gene Ontology annotations
Aspect: biological process
Evidence codes: IDA direct assay; ISO sequence orthology; ISS sequence or structural similarity

Genes annotated directly (3):
- Slc38a2 (solute carrier family 38, member 2): involved in, IDA PMID:24434061
- Slc7a6 (solute carrier family 7 member 6): involved in, ISO
- Slc6a12 (solute carrier family 6 member 12): involved in, ISS; ISO

GO term: glycine betaine transport
The directed movement of glycine betaine, N-trimethylglycine, into, out of or within a cell, or between cells, by means of some agent such as a transporter or pore.
Identifier: GO:0031460
Synonyms: N-trimethylglycine transport
Parent terms: is a amino-acid betaine transport
